20483914
Homo sapiens, miEAA, miRBase Pubmed precursor

microRNAs (12):
- hsa-mir-3065
- hsa-mir-3646
- hsa-mir-3648-1
- hsa-mir-3648-2
- hsa-mir-3649
- hsa-mir-3650
- hsa-mir-3651
- hsa-mir-3652
- hsa-mir-3654
- hsa-mir-3655
- hsa-mir-3657
- hsa-mir-3658
